GO term: BMP receptor binding
Species: Macaca mulatta
Database: Gene Ontology annotations
Description: Binding to a BMP receptor.
Identifier: GO:0070700
Synonyms: bone morphogenetic protein receptor binding
Parent terms: is a transmembrane receptor protein serine/threonine kinase binding
Aspect: molecular function
Evidence codes: IBA biological aspect of ancestor; IEA electronic annotation

Genes annotated directly (1):
- RSPO2 (R-spondin 2): enables, IBA

Genes annotated directly: enables, IEA (10):
- BMP2 (bone morphogenetic protein 2)
- BMP3 (bone morphogenetic protein 3)
- BMP4 (bone morphogenetic protein 4)
- BMP5 (bone morphogenetic protein 5)
- BMP6 (bone morphogenetic protein 6)
- BMP7 (bone morphogenetic protein 7)
- CDH5 (cadherin 5)
- PYCARD (PYD and CARD domain containing)
- SCUBE3 (signal peptide, CUB domain and EGF like domain containing 3)
- SRC (SRC proto-oncogene, non-receptor tyrosine kinase)
